Organism: Homo sapiens
Source: DSigDB
Evidence: PubChem bioassay activity

Targets (1):
- ABCB1 (ATP binding cassette subfamily B member 1)

Compound: roxithromycin
